CASQ2 (Homo sapiens): relations recorded in curated interaction databases

CASQ2 interacts with ACTA2 (IntAct/BioGRID) [PMID 26186194, 28514442, 33961781]; ASB1 (IntAct/BioGRID) [PMID 26186194, 28514442, 33961781]; BOP1 (IntAct/BioGRID) [PMID 26186194, 28514442, 33961781]; BYSL (IntAct) [PMID 32296183]; CBX6 (BioGRID) [PMID 26186194, 33961781]; CCDC8 (IntAct/BioGRID) [PMID 26186194, 28514442, 33961781]; CFTR (IntAct) [PMID 35156780]; CSNK2A1 (HPRD) [PMID 1985907]; CSNK2A2 (HPRD) [PMID 1985907]; CUL7 (IntAct/BioGRID) [PMID 26186194, 28514442, 33961781]; DAXX (IntAct/BioGRID) [PMID 26186194, 28514442, 33961781]; DDX51 (IntAct/BioGRID) [PMID 26186194, 28514442, 33961781]; DNAJC3 (IntAct/BioGRID) [PMID 30021884]; EPB41L4B (IntAct/BioGRID) [PMID 26186194, 28514442, 33961781]; EPB41L5 (IntAct/BioGRID) [PMID 26186194, 28514442, 33961781]; ERI2 (IntAct/BioGRID) [PMID 30021884]; FBXO30 (BioGRID) [PMID 26186194]; FBXO45 (BioGRID) [PMID 33961781]; FBXO7 (BioGRID) [PMID 27503909]; FBXW8 (IntAct/BioGRID) [PMID 26186194, 28514442, 33961781]; GTF3C1 (BioGRID) [PMID 26186194, 33961781]; GTF3C2 (IntAct/BioGRID) [PMID 26186194, 28514442, 33961781]; GTF3C3 (IntAct/BioGRID) [PMID 26186194, 28514442, 33961781]; GTPBP6 (BioGRID) [PMID 26186194]; H1-1 (IntAct/BioGRID) [PMID 30021884].
CASQ2 interacts with H1-2 (IntAct/BioGRID) [PMID 30021884]; H1-5 (IntAct/BioGRID) [PMID 30021884]; H2BC21 (IntAct/BioGRID) [PMID 30021884]; H2BC9 (IntAct/BioGRID) [PMID 30021884]; H3-4 (IntAct/BioGRID) [PMID 30021884]; KCNN4 (BioGRID) [PMID 33961781]; KLHL11 (IntAct/BioGRID) [PMID 26186194, 28514442, 33961781]; MARK3 (IntAct/BioGRID) [PMID 26186194, 28514442, 33961781]; MRPL20 (IntAct/BioGRID) [PMID 26186194, 28514442, 33961781]; MRPL21 (BioGRID) [PMID 26186194, 33961781]; MRPL42 (BioGRID) [PMID 26186194]; MRPL43 (BioGRID) [PMID 26186194]; MRPL44 (IntAct/BioGRID) [PMID 26186194, 28514442, 33961781]; MYCBP2 (BioGRID) [PMID 26186194, 33961781]; MYH9 (IntAct/BioGRID) [PMID 30021884]; MYO1D (BioGRID) [PMID 33961781]; MYO5A (BioGRID) [PMID 33961781]; MYO5B (BioGRID) [PMID 33961781]; NIN (IntAct/BioGRID) [PMID 26186194, 28514442, 33961781]; NOP53 (IntAct/BioGRID) [PMID 26186194, 28514442, 33961781]; OBSL1 (IntAct/BioGRID) [PMID 26186194, 28514442, 33961781]; OXSM (BioGRID) [PMID 33961781]; PES1 (IntAct/BioGRID) [PMID 26186194, 28514442, 33961781]; PLCD3 (IntAct/BioGRID) [PMID 26186194, 28514442]; PLEC (IntAct/BioGRID) [PMID 30021884].
CASQ2 interacts with PPP1R9A (IntAct/BioGRID) [PMID 26186194, 28514442, 33961781]; PPP1R9B (IntAct/BioGRID) [PMID 26186194, 28514442, 33961781]; PRDM10 (IntAct/BioGRID) [PMID 26186194, 28514442, 33961781]; PRPF3 (BioGRID) [PMID 26186194]; RIC8B (BioGRID) [PMID 26186194]; RPL10A (IntAct/BioGRID) [PMID 30021884]; RPP38 (BioGRID) [PMID 26186194]; RPS15 (IntAct/BioGRID) [PMID 26186194, 28514442, 33961781]; SCGB1D2 (HPRD) [PMID 15698842]; SENP5 (IntAct/BioGRID) [PMID 26186194, 28514442, 33961781]; SGO2 (IntAct/BioGRID) [PMID 26186194, 28514442, 33961781]; SULF2 (IntAct/BioGRID) [PMID 26186194, 28514442, 33961781]; TRDN (BioGRID/HPRD) [PMID 7721813, 10748065, 11113462, 14638677]; TSNARE1 (IntAct/BioGRID) [PMID 26186194, 28514442, 33961781]; WDR12 (IntAct/BioGRID) [PMID 26186194, 28514442, 33961781]; ZBTB21 (IntAct/BioGRID) [PMID 26186194, 28514442, 33961781]; ZFP91 (IntAct/BioGRID) [PMID 26186194, 28514442, 33961781].